APOLD1
Homo sapiens, miEAA, miRTarBase mature

microRNAs (28):
- hsa-miR-193b-3p
- hsa-miR-619-5p
- hsa-miR-6511a-5p
- hsa-miR-6840-3p
- hsa-miR-192-5p
- hsa-miR-298
- hsa-miR-92a-3p
- hsa-miR-4785
- hsa-miR-6506-5p
- hsa-miR-3192-5p
- hsa-miR-4433a-3p
- hsa-miR-1302
- hsa-miR-4649-3p
- hsa-miR-92b-3p
- hsa-miR-665
- hsa-miR-219b-3p
- hsa-miR-622
- hsa-miR-1827
- hsa-miR-204-3p
- hsa-miR-302f
- hsa-miR-4646-5p
- hsa-miR-4298
- hsa-miR-4314
- hsa-miR-21-5p
- hsa-miR-1910-3p
- hsa-miR-324-3p
- hsa-miR-215-5p
- hsa-miR-6815-3p
